Ochotona koslowi: curated Gene Ontology annotations
Source: UniProt-GOA
Evidence codes: ISS sequence or structural similarity

mitochondrial inner membrane (cellular component, GO:0005743)
- MT-CYB (Cytochrome b): located in, ISS
